Organism: Homo sapiens
Source: Enrichr library DepMap WG CRISPR Screens Sanger CellLines 2019
Set type: genes whose CRISPR knockout reduces the fitness of a cancer cell line
Resource: https://depmap.org/

Genes (351):
EGFR, PSG11, PTMA, FCER1A, NFYB, RFPL2, MAPDA, NELFE, TIMM29, DHX33, KDM8, LAGE3, PRAC1, ACLY, EXOC5, C12orf75, NOC4L, GTF2H4, LOX, IFNA5, MPHOSPH6, DNAJC2, GPBP1L1, NXT1, KRTAP9-2,
VCL, GEMIN2, COXFA4, ETFRF1, DCP2, LSM10, PTP4A1, GABPB1, EXOC7, BNIP3, OLA1, ZNF98, ADAT3, TAF8, SART1, IFNA21, VPS72, HSCB, FAM50B, XPOT, THG1L, H2AC19, RPL36AL, SHLD2, CIAO2A,
SFSWAP, STIL, PNISR, XRN1, TRPM7, MRPL18, HNRNPM, SCAP, ACSL5, GLB1L, CCDC86, GOLT1B, POC1B-GALNT4, CFAP20, WDR46, RNF103-CHMP3, GMNN, CXorf58, AIRIM, ZNF705G, PTBP1, OLFML1, ZMAT2, NRDC, DNAJC9,
PADI2, DPAGT1, MRPL45, CIMIP1, ORC5, GAR1, TCEAL7, SRP14, LPA, TRMT10C, METAP2, RNF180, RTRAF, TRMT61A, ARPC2, DNAJB6, FAM133A, MBD3L3, CYP3A43, FAM133B, LTF, SHQ1, ALG13, RPP25L, RPN1,
LMAN2L, GABARAP, MBTPS1, SNIP1, RSPH9, BARD1, DAP, VEZT, SPATA31G1, BUD13, TTC4, IDH3A, IFNA4, ANLN, BAP1, ZNHIT3, RWDD4, BDP1, NKAPD1, MIS18BP1, DHPS, GET3, VPS29, DENND10, TPRKB,
VPS52, UBA5, SNRPC, TRMT6, MMS19, GTF3C3, MRPL48, PIK3CA, C8orf44, NFYA, FERRY3, IMMT, ISY1-RAB43, LSM12, NUMA1, LPGAT1, DNM1L, RPN2, TIMM22, CABCOCO1, PIK3C3, CENPT, ZCRB1, KLF16, IQCB1,
C9orf78, APOOL, S100A9, SASS6, XAGE3, MRPL10, COX20, KRTAP5-8, UGT1A5, ATP5PD, SUCLA2, TNPO1, TRA2B, POLR1E, RTTN, MRE11, SKA3, ICE2, GTF2H5, GPHRA, PSG2, MAGEA2, ERGIC2, CNOT9, C1D,
CWF19L2, NOC3L, EAF1, HMGN1, PCNP, DOHH, FTSJ3, TBP, CSTF1, PGAM1, TAMM41, DENND1C, CUL1, FXN, RRAGA, ZNF431, MYF6, DEFB129, COPS3, GPHRB, POLR1D, TEX19, NAA25, GFER, ATL2,
ZCCHC7, SURF6, CPAMD8, FNTB, DDX50, PPP1CA, A1CF, RBM44, HSPD1, CACNG6, UBA3, PIK3R4, DROSHA, NACA, NDUFAB1, RTCB, ADH5, UFC1, YEATS4, TOE1, KIF20A, EEF1G, POU5F1B, VBP1, ASCC3,
SEC63, TMEM242, NIT2, UGT2B15, ADAR, SRPRB, NOLC1, ORC3, C6orf89, TM2D2, EFR3A, EIF4E2, PELO, DDX51, MCMBP, HIKESHI, RNF212B, ISYNA1, DNAJC19, TSEN34, COMMD3, ITGA1, RPL10, ZNHIT6, VPS37A,
OIP5, ZNF486, TELO2, PAF1, VDAC3, PLA2G10, CCDC174, SNTA1, PDZD9, UQCRQ, C19orf53, FAM171B, TUBG2, BOLA3, NOP53, TMEM258, MED8, ZNF236, SOD2, GTF3C4, FAM168A, EMC1, XRCC2, SPANXA2, ZMAT5,
RPL29, CEP70, CDIPT, PAXBP1, GPATCH1, KERA, NOP9, ERCC6L, CEP290, DEFB4A, PIGK, CD3D, RCN2, MRPS5, PDCD5, ZNF574, MIS18A, GNB1L, PRDM10, NUCKS1, GTF3C5, LYPLAL1, CTU1, PIK3R1, RFC1,
SUPT4H1, RNF8, ASH2L, NANOGNB, LLPH, IPO7, METAP1, DRG1, VTI1B, NELFA, INTS5, EXOSC1, TM9SF2, IFNL2, WNT6, NCKAP5L, COG3, AASDHPPT, ZC3H13, SAT2, LEMD2, H3C15, CFL1, NDOR1, ANGPTL5,
TRNAU1AP, ZNF587, AP3M2, APEX1, SLC25A5, TAF13, DNAAF10, COX19, RHOA, SFTA2, HIBCH, ACTR3, PRKRIP1, ERBB3, ABHD13, SNRNP48, NAE1, TSEN54, SRP72, MNAT1, FIS1, GCSH, PFDN1, DCPH1, WDR55,
SKP2

Gene set: KYSE-450
